glossopharyngeal nerve morphogenesis (GO:0021615)
Mus musculus, miEAA, GO Annotations indirect mature

microRNAs (18):
- mmu-miR-384-5p
- mmu-miR-5121
- mmu-miR-743b-3p
- mmu-miR-362-3p
- mmu-miR-30c-5p
- mmu-miR-30e-5p
- mmu-miR-743a-3p
- mmu-miR-129-5p
- mmu-miR-30d-5p
- mmu-miR-466i-3p
- mmu-miR-194-5p
- mmu-miR-30a-5p
- mmu-miR-139-3p
- mmu-miR-3967
- mmu-miR-760-5p
- mmu-miR-1969
- mmu-miR-30b-5p
- mmu-miR-329-3p
